Chorioamnionitis
Homo sapiens, DisGeNET, all sources

UMLS: C0008495
Class: Disease or Syndrome

Score 0.3 or more (1):
IL1A

Score 0.1 to 0.3 (3):
IL1B, IL6, TNF

Score below 0.1, mostly text-mined (128):
- CXCL8 (C-X-C motif chemokine ligand 8)
- CRP (C-reactive protein)
- CD68 (CD68 molecule)
- CXCL10 (C-X-C motif chemokine ligand 10)
- TLR4 (toll like receptor 4)
- CASP1 (caspase 1)
- SERPINH1 (serpin family H member 1)
- CD14 (CD14 molecule)
- CRH (corticotropin releasing hormone)
- CXCL9 (C-X-C motif chemokine ligand 9)
- TLR2 (toll like receptor 2)
- CASP4 (caspase 4)
- HPGD (15-hydroxyprostaglandin dehydrogenase)
- IL18 (interleukin 18)
- NFKB1 (nuclear factor kappa B subunit 1)
- PTGS2 (prostaglandin-endoperoxide synthase 2)
- PRPH2 (peripherin 2)
- S100A9 (S100 calcium binding protein A9)
- TGFB1 (transforming growth factor beta 1)
- TLR5 (toll like receptor 5)
- TST (thiosulfate sulfurtransferase)
- VEGFA (vascular endothelial growth factor A)
- PYCARD (PYD and CARD domain containing)
- FOXP3 (forkhead box P3)
- NOD2 (nucleotide binding oligomerization domain containing 2)
- NLRP3 (NLR family pyrin domain containing 3)
- HCA1 (Hypercalciuria, absorptive, 1)
- MIR223 (microRNA 223)
- MIR338 (microRNA 338)
- ADM (adrenomedullin)
- ADRB3 (adrenoceptor beta 3)
- ACAN (aggrecan)
- ANXA2 (annexin A2)
- APOE (apolipoprotein E)
- AQP9 (aquaporin 9)
- STS (steroid sulfatase)
- ATF3 (activating transcription factor 3)
- BCS1L (BCS1 ubiquinol-cytochrome c reductase complex chaperone)
- BMP2 (bone morphogenetic protein 2)
- CASP3 (caspase 3)
- CBR1 (carbonyl reductase 1)
- CD9 (CD9 molecule)
- CMM (cutaneous malignant melanoma/dysplastic nevus)
- ABCC2 (ATP binding cassette subfamily C member 2)
- CRHR1 (corticotropin releasing hormone receptor 1)
- CRHR2 (corticotropin releasing hormone receptor 2)
- CSF2 (colony stimulating factor 2)
- CSF3 (colony stimulating factor 3)
- CTNNB1 (catenin beta 1)
- CYP1A1 (cytochrome P450 family 1 subfamily A member 1)
- SLC26A3 (solute carrier family 26 member 3)
- FLT1 (fms related receptor tyrosine kinase 1)
- GABPA (GA binding protein transcription factor subunit alpha)
- CXCR3 (C-X-C motif chemokine receptor 3)
- GSTT1 (glutathione S-transferase theta 1)
- CXCR2 (C-X-C motif chemokine receptor 2)
- IL10 (interleukin 10)
- IL11 (interleukin 11)
- IL17A (interleukin 17A)
- LGALS3 (galectin 3)
- LNPEP (leucyl and cystinyl aminopeptidase)
- LTA (lymphotoxin alpha)
- SMAD7 (SMAD family member 7)
- MEFV (MEFV innate immunity regulator, pyrin)
- FOXO4 (forkhead box O4)
- MMP8 (matrix metallopeptidase 8)
- MMP9 (matrix metallopeptidase 9)
- MPO (myeloperoxidase)
- MT1A (metallothionein 1A)
- MT-CO1 (mitochondrially encoded cytochrome c oxidase I)
- NFE2L2 (NFE2 like bZIP transcription factor 2)
- NFKBIA (NFKB inhibitor alpha)
- PCP4 (Purkinje cell protein 4)
- PDE4A (phosphodiesterase 4A)
- PGF (placental growth factor)
- ABCB1 (ATP binding cassette subfamily B member 1)
- PIM1 (Pim-1 proto-oncogene, serine/threonine kinase)
- PLAGL1 (PLAG1 like zinc finger 1)
- POR (cytochrome p450 oxidoreductase)
- PTGS1 (prostaglandin-endoperoxide synthase 1)
- PTPRC (protein tyrosine phosphatase receptor type C)
- PLAAT4 (phospholipase A and acyltransferase 4)
- RORC (RAR related orphan receptor C)
- RXRA (retinoid X receptor alpha)
- S100A8 (S100 calcium binding protein A8)
- CXCL11 (C-X-C motif chemokine ligand 11)
- SFTPB (surfactant protein B)
- SGK1 (serum/glucocorticoid regulated kinase 1)
- ADAM17 (ADAM metallopeptidase domain 17)
- TEK (TEK receptor tyrosine kinase)
- TLR1 (toll like receptor 1)
- TLR3 (toll like receptor 3)
- RECK (reversion inducing cysteine rich protein with kazal motifs)
- SLC25A12 (solute carrier family 25 member 12)
- RIPK2 (receptor interacting serine/threonine kinase 2)
- IL33R (interleukin 33 receptor)
- CD163 (CD163 molecule)
- ABCG2 (ATP binding cassette subfamily G member 2 (JR blood group))
- AIM2 (absent in melanoma 2)
- GIT2 (GIT ArfGAP 2)
- ABCF2 (ATP binding cassette subfamily F member 2)
- OPTN (optineurin)
- CALCRL (calcitonin receptor like receptor)
- CXCL13 (C-X-C motif chemokine ligand 13)
- TMED2 (transmembrane p24 trafficking protein 2)
- TPPP (tubulin polymerization promoting protein)
- CHP1 (calcineurin like EF-hand protein 1)
- PARK7 (Parkinsonism associated deglycase)
- ABCB9 (ATP binding cassette subfamily B member 9)
- RIGI (RNA sensor RIG-I)
- TREM1 (triggering receptor expressed on myeloid cells 1)
- DEFB103B (defensin beta 103B)
- PELI1 (pellino E3 ubiquitin protein ligase 1)
- NLRC4 (NLR family CARD domain containing 4)
- ROBO3 (roundabout guidance receptor 3)
- IL33 (interleukin 33)
- UCN3 (urocortin 3)
- CEP20 (centrosomal protein 20)
- NRSN1 (neurensin 1)
- COMMD1 (copper metabolism domain containing 1)
- PGP (phosphoglycolate phosphatase)
- STING1 (stimulator of interferon response cGAMP interactor 1)
- MIR331 (microRNA 331)
- MIR518B (microRNA 518b)
- TSL (testis-expressed, seven-twelve, leukemia)
- OCLN (occludin)
- LINC02210-CRHR1 (LINC02210-CRHR1 readthrough)
- H3P19 (H3 histone pseudogene 19)
